Organism: Homo sapiens
Source: DSigDB
Evidence: text mining of abstracts

Genes named with it (6):
- EREG (epiregulin): PMID 22016562, 22306526, 22306526, 20621667, 21252393, 21252393
- DDT (D-dopachrome tautomerase): PMID 23379151, 20232338, 20156519, 19846197, 21636111, 21948127
- AKR1B1 (aldo-keto reductase family 1 member B): PMID 23401061, 24362045, 21664964, 21252393, 21276474
- AHR (aryl hydrocarbon receptor): PMID 22484361, 21790319, 21924250, 21252393, 21951193
- CASP3 (caspase 3): PMID 23000595, 20227399, 22306526, 22306526, 23684758
- CD53 (CD53 molecule): PMID 21534883, 21864637, 20920556, 22834942, 22834942

Compound: methoxychlor
